negative regulation of cardiac muscle contraction (GO:0055118)
Mus musculus, miEAA, GO Annotations mature

microRNAs (1):
mmu-miR-17-5p
